# multicellular organismal-level homeostasis

Organism: Xenopus tropicalis
Source: Gene Ontology annotations
Aspect: biological process
Evidence codes: IEA electronic annotation

Any process involved in the maintenance of an internal steady state at the level of the multicellular organism.

Genes annotated directly (3):
- poc1b (POC1 centriolar protein B): acts upstream of or within, IEA
- ppargc1a (PPARG coactivator 1 alpha): acts upstream of or within, IEA
- poc1a (POC1 centriolar protein A): acts upstream of or within, IEA

Further genes annotated to more specific terms (87):
- il1b (interleukin 1 beta)
- cdh1 (cadherin 1, type 1)
- frem1l (FRAS1 related extracellular matrix 1 like)
- hbg1 (hemoglobin subunit gamma 1)
- hbg2 (hemoglobin subunit gamma 2)
- tff3.8 (trefoil factor 3 gene 8)
- ucp1 (uncoupling protein 1)
- atp5if1 (ATP synthase inhibitory factor subunit 1)
- bbs1 (Bardet-Biedl syndrome 1)
- cdin1 (CDAN1 interacting nuclease 1)
- tnfsf13 (TNF superfamily member 13)
- jak2 (Janus kinase 2 (a protein tyrosine kinase))
- cngb1 (cyclic nucleotide gated channel beta 1)
- fras1 (Fraser extracellular matrix complex subunit 1)
- hba-l4 (alpha globin larval-4)
- st6galnac1 (ST6 (alpha-N-acetyl-neuraminyl-2,3-beta-galactosyl-1,3)-N-acetylgalactosaminide alpha-2,6-sialyltransferase 1)
- nxnl1 (nucleoredoxin like 1)
- ppard (peroxisome proliferator activated receptor delta)
- hbz (hemoglobin subunit zeta)
- ppp2r3c (protein phosphatase 2 regulatory subunit B', gamma)
- tjp3 (tight junction protein 3)
- LOC100493599 (spermatogenesis-associated protein 7 homolog)
- hba2 (hemoglobin subunit alpha 2)
- tff3.5 (trefoil factor 3, gene 5)
- cracd (capping protein inhibiting regulator of actin dynamics)
- pm20d1 (peptidase M20 domain containing 1)
- ubap2l (ubiquitin associated protein 2 like)
- hba4 (alpha-T4 globin, Putative ortholog of hemoglobin alpha chain)
- ampd2 (adenosine monophosphate deaminase 2)
- aqp1 (aquaporin 1 (Colton blood group))
- hbe1.2 (hemoglobin subunit epsilon gene 2)
- ubap2 (ubiquitin associated protein 2)
- ucp3 (uncoupling protein 3 (mitochondrial, proton carrier))
- ampd1 (adenosine monophosphate deaminase 1)
- pprc1 (peroxisome proliferator-activated receptor gamma, coactivator-related 1)
- frem1 (FRAS1 related extracellular matrix 1)
- hba1 (hemoglobin subunit alpha 1)
- ctnnd1 (catenin delta 1)
- gdf15 (growth differentiation factor 15)
- tff3.6 (trefoil factor 3, gene 6)
- metrnl (meteorin, glial cell differentiation regulator-like)
- uba5 (ubiquitin like modifier activating enzyme 5)
- prrc1 (proline-rich coiled-coil 1)
- LOC100216007 (uncharacterized LOC100216007)
- hcrt (hypocretin (orexin) neuropeptide precursor)
- dlg1 (discs, large homolog 1)
- fas (Fas cell surface death receptor)
- XB5745823 (uncharacterized XB5745823)
- cspg4 (chondroitin sulfate proteoglycan 4)
- epo (erythropoietin)
- lmo2 (LIM domain only 2)
- zfpm1 (zinc finger protein, FOG family member 1)
- nemp1 (nuclear envelope integral membrane protein 1)
- slc25a38 (solute carrier family 25 member 38)
- tjp2 (tight junction protein 2)
- LOC101735171 (hemoglobin subunit beta-2)
- casp3.2 (caspase 3, gene 2)
- vsig1 (V-set and immunoglobulin domain containing 1)
- rp1l1 (retinitis pigmentosa 1 like 1)
- hba-l3 (alpha globin larval-3)
- hbe1 (hemoglobin subunit epsilon 1)
- flcn (folliculin)
- ucp2 (uncoupling protein 2 (mitochondrial, proton carrier))
- bbs12 (Bardet-Biedl syndrome 12)
- nxnl2 (nucleoredoxin like 2)
- tsku (tsukushi, small leucine rich proteoglycan)
- tnfrsf10b (tumor necrosis factor receptor superfamily member 10b)
- frem2 (FRAS1 related extracellular matrix protein 2)
- ppargc1b (peroxisome proliferator-activated receptor gamma, coactivator 1 beta)
- tff3.3 (trefoil factor 3, gene 3)
- epas1 (endothelial PAS domain protein 1)
- tjp1 (tight junction protein 1)
- foxo1 (forkhead box O1)
- has2 (hyaluronan synthase 2)
- frem3 (FRAS1 related extracellular matrix 3)
- muc4.2 (mucin 4 gene 2)
- tff3.7 (trefoil factor 3, gene 7)
- cspg4b (chondroitin sulfate proteoglycan 4b)
- spata7 (spermatogenesis associated 7)
- smim1 (small integral membrane protein 1 (Vel blood group))
- cul4a (cullin 4A)
- gpr82 (G protein-coupled receptor 82)
- ampd3 (adenosine monophosphate deaminase 3)
- acp5 (acid phosphatase 5, tartrate resistant)
- cybrd1 (cytochrome b reductase 1)
- flvcr1 (FLVCR choline and heme transporter 1)
- hba3 (hemoglobin alpha 3 subunit)

Identifier: GO:0048871
Parent terms: is a multicellular organismal process; is a homeostatic process
Child terms with annotated genes: temperature homeostasis (7); tissue homeostasis (31); homeostasis of number of cells (35); anatomical structure homeostasis (31); energy homeostasis (14); multicellular organismal-level chemical homeostasis (3)
